HP_ABDOMINAL_SITUS_AMBIGUUS
Homo sapiens, MSigDB 2026.2.Hs, Human Phenotype Ontology

Abdominal situs ambiguus. An abnormality in which the abdominal organs are positioned in such a way with respect to each other and the left-right axis as to be not clearly lateralised and thus have neither the usual, or normal (situs solitus), nor the mirror-imaged (situs inversus) arrangements. [Fyler:3817]

Exact source: HP:0031565

Members (8):
- CIROP (ciliated left-right organizer metallopeptidase)
- CIROZ (ciliated left-right organizer protein containing ZP-N domains)
- DAW1 (dynein assembly factor with WD repeats 1)
- DNAAF5 (dynein axonemal assembly factor 5)
- GDF1 (growth differentiation factor 1)
- NODAL (nodal growth differentiation factor)
- ODAD4 (outer dynein arm docking complex subunit 4)
- SMAD2 (SMAD family member 2)
